Gene list: TG(24:0/22:5(4Z,7Z,10Z,13Z,16Z)/20:3n6)
Species: Homo sapiens
Database: Harmonizome dataset HMDB Metabolites of Enzymes
Link: http://www.hmdb.ca/metabolites/HMDB47545
Set type: metabolite
Association: protein-metabolite associations by manual literature curation
Measurement: association by literature curation

Genes (34):
- APOA1 (apolipoprotein A1)
- APOA4 (apolipoprotein A4)
- APOA5 (apolipoprotein A5)
- APOB (apolipoprotein B)
- APOC3 (apolipoprotein C3)
- APOE (apolipoprotein E)
- CD36 (CD36 molecule (CD36 blood group))
- CEL (carboxyl ester lipase)
- CES1 (carboxylesterase 1)
- CETP (cholesteryl ester transfer protein)
- CPT1A (carnitine palmitoyltransferase 1A)
- CPT1B (carnitine palmitoyltransferase 1B)
- CPT2 (carnitine palmitoyltransferase 2)
- DGAT1 (diacylglycerol O-acyltransferase 1)
- DGAT2 (diacylglycerol O-acyltransferase 2)
- LIPA (lipase A, lysosomal acid type)
- LIPC (lipase C, hepatic type)
- LIPE (lipase E, hormone sensitive type)
- LIPF (lipase F, gastric type)
- LIPG (lipase G, endothelial type)
- LPL (lipoprotein lipase)
- MGLL (monoglyceride lipase)
- MOGAT1 (monoacylglycerol O-acyltransferase 1)
- MOGAT2 (monoacylglycerol O-acyltransferase 2)
- MOGAT3 (monoacylglycerol O-acyltransferase 3)
- MTTP (microsomal triglyceride transfer protein)
- P4HB (prolyl 4-hydroxylase subunit beta)
- PLB1 (phospholipase B1)
- PNLIP (pancreatic lipase)
- PNLIPRP1 (pancreatic lipase related protein 1)
- PNLIPRP2 (pancreatic lipase related protein 2 (gene/pseudogene))
- PNPLA3 (patatin like domain 3, 1-acylglycerol-3-phosphate O-acyltransferase)
- PNPLA4 (patatin like domain 4, phospholipase and triacylglycerol lipase)
- SLC27A1 (solute carrier family 27 member 1)
